# positive regulation of biomineral tissue development (GO:0070169)

Organism: Homo sapiens
Source: miEAA, GO Annotations indirect mature

microRNAs (83):
- hsa-miR-421
- hsa-miR-374a-3p
- hsa-miR-34a-5p
- hsa-miR-95-5p
- hsa-miR-186-3p
- hsa-miR-507
- hsa-miR-29c-3p
- hsa-miR-455-3p
- hsa-miR-5196-3p
- hsa-miR-372-5p
- hsa-miR-548t-5p
- hsa-miR-382-3p
- hsa-miR-6849-3p
- hsa-miR-192-5p
- hsa-miR-6878-5p
- hsa-miR-423-5p
- hsa-miR-371b-5p
- hsa-miR-661
- hsa-miR-663a
- hsa-miR-4537
- hsa-miR-3116
- hsa-miR-486-3p
- hsa-miR-766-3p
- hsa-miR-193b-3p
- hsa-miR-514b-5p
- hsa-miR-6133
- hsa-miR-21-5p
- hsa-miR-6720-3p
- hsa-miR-6127
- hsa-miR-5703
- hsa-miR-4434
- hsa-miR-4306
- hsa-miR-185-5p
- hsa-miR-3184-5p
- hsa-miR-4688
- hsa-miR-616-5p
- hsa-miR-4510
- hsa-let-7c-5p
- hsa-miR-6130
- hsa-miR-548n
- hsa-miR-191-5p
- hsa-miR-155-5p
- hsa-miR-450b-5p
- hsa-miR-3065-3p
- hsa-miR-371a-5p
- hsa-miR-557
- hsa-miR-6873-5p
- hsa-miR-6512-3p
- hsa-miR-26b-5p
- hsa-miR-29b-3p
- hsa-miR-6742-3p
- hsa-miR-4644
- hsa-miR-374a-5p
- hsa-miR-4255
- hsa-miR-548az-5p
- hsa-miR-6129
- hsa-miR-3680-3p
- hsa-miR-4677-5p
- hsa-miR-5192
- hsa-miR-6743-5p
- hsa-miR-2116-5p
- hsa-miR-6507-3p
- hsa-miR-6516-3p
- hsa-miR-151a-3p
- hsa-miR-4524a-3p
- hsa-miR-4516
- hsa-miR-4793-5p
- hsa-miR-4254
- hsa-miR-215-5p
- hsa-miR-6516-5p
- hsa-miR-6760-5p
- hsa-miR-513c-5p
- hsa-miR-2467-3p
- hsa-miR-561-3p
- hsa-miR-29a-3p
- hsa-miR-373-5p
- hsa-miR-508-5p
- hsa-miR-22-5p
- hsa-miR-6499-3p
- hsa-miR-6740-3p
- hsa-miR-3613-3p
- hsa-miR-4477a
- hsa-miR-6720-5p
